# L-leucine transport

Organism: Pseudomonas aeruginosa PAO1
Source: Gene Ontology annotations
Aspect: biological process
Evidence codes: IBA biological aspect of ancestor

The directed movement of L-leucine, 2-amino-4-methylpentanoic acid, into, out of or within a cell, or between cells, by means of some agent such as a transporter or pore.

Genes annotated directly: involved in, IBA (5):
- PA4757 (leucine export protein LeuE)
- braC (branched-chain amino acid ABC transporter substrate-binding protein BraC)
- PA4913 (ABC transporter)
- braZ (branched-chain amino acid transport system 3 carrier protein)
- braB (branched-chain amino acid transporter)

Further genes annotated to more specific terms (2):
braD, PA4912

Identifier: GO:0015820
Parent terms: is a branched-chain amino acid transport; is a neutral amino acid transport; is a L-amino acid transport
Child terms with annotated genes: L-leucine import across plasma membrane (2)
